Organism: Homo sapiens
Source: Enrichr library Rummagene transcription factors
Set type: gene sets mined from supplementary tables of open-access papers
Resource: https://rummagene.com/

Genes (319):
ADPGK, FOXC1, SATB2, IRF1, HAS2, DDIT3, RHOA, IFNGR2, FXYD5, ITGA3, FKBP1A, FANCI, SH3GLB1, FZD5, IRF7, MORC3, RNF38, CLPB, EIF5A2, DDOST, PRPF4, MTX1, VAMP4, DHRS3, MT2A,
MAFF, F2RL1, TCF12, BST2, LAP3, UQCRQ, MEMO1, CDC20, ARF4, MAP3K14, ETV6, COL4A2, LGALS3BP, PIM1, SMCO4, TNC, MAK16, TMEM50B, DDX56, MRPL42, SMC6, PAPSS2, MAP2K3, RIT1, SLC1A5,
TGIF1, MVP, MX2, LPP, CYP1B1, ZNF410, RACGAP1, TRABD, LGALS3, BCL6, THBS1, PSMB10, TMEM267, ADAT1, MCUB, NMI, IFNAR2, MYO1C, EDEM2, MYB, IFT20, PRC1, CEP55, NAV2, RELA,
IL10RB, GCLM, IFI30, FAM120A, CEBPZ, INTS9, BPNT2, F3, DEK, CHORDC1, BHLHE40, ZMYM1, SCAMP2, FKBP14, TMEM43, JUN, CD63, SOCS3, STK3, FBXO5, SND1, AGO2, HIKESHI, HNRNPF, GSTK1,
PRKD2, TRMU, PAXBP1, PSMA5, LSG1, PHF11, PPCDC, SLC35D2, NCSTN, ARID5A, TRIM14, H2AZ1, NFKBIE, PIMREG, CBX3, ARL4C, EML3, FDXR, STAT3, PIBF1, GSDMD, LIMA1, DTL, EIF4E2, NPAS2,
VEZF1, TGFB3, NPC1, TOR3A, PHB1, ATP8B1, RAP1A, EFCAB14, MTDH, DDX23, SMC4, COL11A1, COPZ1, RHBDF1, C3AR1, NAGLU, LRP10, NRP1, PLXNB2, CALHM2, PSRC1, WDR73, RAB1A, MGAT4B, CRY1,
HSPBAP1, TNPO3, DPP3, DENND1B, SOCS2, GAR1, HNRNPA2B1, P4HA2, CISH, PKN1, OSBPL3, SMURF2, UBFD1, HSPB1, VASH2, CPEB3, H2AC4, CD9, HAT1, HRH1, HYPK, FKBP1C, CBFB, TSPAN31, SAP30,
POLD2, FPR1, COL4A1, ASF1B, COPB2, ENO1, GADD45B, NTAN1, ABCC4, DCLRE1C, EMG1, RPL18A, GLA, SERTAD3, TIMP2, IFI35, CDC73, CHUK, SERPINH1, IPO4, ARID4B, SKIC8, SERPING1, TAF11, TMSB10,
E2F8, BRCA1, H6PD, COA4, SCP2, ZFP36, TNIP2, SEC61G, IRF2, HOXA1, HAUS6, POLR2F, PRIM1, GNAI3, LGALS1, DDIT4, IFIT3, CPT2, CCDC47, GOLT1B, DNAJB1, FUS, SLC38A10, CRK, ESRRA,
TM4SF1, GFUS, IGFLR1, MT1X, ANKHD1-EIF4EBP3, SLC5A3, ORC2, ITPA, DDB2, LMNB1, DIMT1, TMEM248, EFNA1, RPN2, TXLNA, DYRK2, ZC3HAV1, ETV5, MAP3K6, PHLDA3, RPS21, CDCA3, SGPL1, BET1, MYD88,
LSM14A, IFRD1, APOL6, USP6, PHACTR4, SPHK1, AUP1, APIP, C1S, RECQL, C1RL, MIS12, USP32, SP110, UBE2L6, PLCG1, PAIP1, MSX1, FNDC3B, RBM3, NUP107, PGF, PDCD6IP, PUS3, SLC67A1,
ADAMTS1, TMEM208, YBX3, MUC1, DERL2, THADA, TBL1XR1, CHST11, DUSP4, HOXA10, TCF4, SECTM1, PNO1, MLX, S100PBP, KIF20A, PTPN2, EIF2AK3, UEVLD, S100A3, CYBC1, THBS3, LAMA5, KLF9, ZCCHC8,
ANKHD1, STYXL1, MX1, GMPPA, DLG5, ARF6, KIF2C, PROS1, TARS1, CASP7, IRF9, H2AC8, RAB27A, GMPPB, EIF3I, NFIB, JADE2, EGR2, MAVS

Gene set: PMC3435504-msb201237-s2.xls-Supp Table 4c-STAT1 STAT1
Study: PMC3435504
